Phenotype: normal protein monoubiquitination during vegetative growth
Species: Schizosaccharomyces pombe
Database: PomBase single-locus phenotype annotations
Description: A cellular process phenotype observed in the vegetative growth phase of the life cycle in which the monoubiquitination of one or more specific proteins, or of specific protein sites, is normal (i.e. indistinguishable from wild type).
Identifier: FYPO:0005927
Synonyms: normal protein monoubiquitinylation during vegetative growth; normal protein monoubiquitylation during vegetative growth; normal protein/peptide monoubiquitination during vegetative growth
Parent terms: is a normal protein modification during vegetative growth

Genes whose perturbation gives this phenotype (1):
- cut2 (securin cut2): cut2-dm2 (amino_acid_mutation, Overexpression, Western blot assay) PMID:9312055
